GO term: omega-6 fatty acid desaturase activity
Species: Rattus norvegicus
Database: Gene Ontology annotations
Description: Catalysis of the introduction of an omega-6 double bond into the fatty acid hydrocarbon chain.
Identifier: GO:0045485
Parent terms: is a oxidoreductase activity, acting on paired donors, with incorporation or reduction of molecular oxygen
Aspect: molecular function
Evidence codes: ISO sequence orthology; TAS traceable author statement

Genes annotated directly (2):
- Fads1 (fatty acid desaturase 1): enables, ISO
- Fads2 (fatty acid desaturase 2): enables, TAS
